GO term: maltose metabolic process
Species: Arabidopsis thaliana
Database: Gene Ontology annotations
Description: The chemical reactions and pathways involving the disaccharide maltose (4-O-alpha-D-glucopyranosyl-D-glucopyranose), an intermediate in the catabolism of glycogen and starch.
Identifier: GO:0000023
Synonyms: malt sugar metabolic process; malt sugar metabolism; maltose metabolism
Parent terms: is a disaccharide metabolic process
Child terms with annotated genes: maltose biosynthetic process (1); maltose catabolic process (2)
Aspect: biological process
Evidence codes: IMP mutant phenotype

Genes annotated directly (2):
- RCP1 (root cap 1 (RCP1)): acts upstream of or within, IMP PMID:14704427
- DPE2 (disproportionating enzyme 2): acts upstream of or within, IMP PMID:14593480

Further genes annotated to more specific terms (2):
CT-BMY, DPE1
